Organism: Homo sapiens
Source: Enrichr library PFOCR Pathways 2023
Set type: genes read from a pathway figure of a published paper
Resource: https://pfocr.wikipathways.org/

Genes (71):
- CRELD2 (CRELD disulfide isomerase 2)
- GNA14 (G protein subunit alpha 14)
- TBCD (tubulin folding cofactor D)
- SETD7 (SET domain containing 7, histone lysine methyltransferase)
- FLRT2 (fibronectin leucine rich transmembrane protein 2)
- SARS1 (seryl-tRNA synthetase 1)
- DDX21 (DExD-box helicase 21)
- CD200 (CD200 molecule)
- ACACA (acetyl-CoA carboxylase alpha)
- TARS1 (threonyl-tRNA synthetase 1)
- ACSL3 (acyl-CoA synthetase long chain family member 3)
- EGFR (epidermal growth factor receptor)
- RNH1 (ribonuclease/angiogenin inhibitor 1)
- HSPBP1 (HSPA (Hsp70) binding protein 1)
- SFRP4 (secreted frizzled related protein 4)
- H3C7 (H3 clustered histone 7)
- H3C15 (H3 clustered histone 15)
- KCTD14 (potassium channel tetramerization domain containing 14)
- SCD (stearoyl-CoA desaturase)
- YARS1 (tyrosyl-tRNA synthetase 1)
- TXNDC17 (thioredoxin domain containing 17)
- MTHFD2 (methylenetetrahydrofolate dehydrogenase (NADP+ dependent) 2, methenyltetrahydrofolate cyclohydrolase)
- EIF6 (eukaryotic translation initiation factor 6)
- CMBL (carboxymethylenebutenolidase homolog)
- RCC2 (regulator of chromosome condensation 2)
- PPID (peptidylprolyl isomerase D)
- PTK7 (protein tyrosine kinase 7 (inactive))
- ATXN10 (ataxin 10)
- MMP19 (matrix metallopeptidase 19)
- ACADVL (acyl-CoA dehydrogenase very long chain)
- MARS1 (methionyl-tRNA synthetase 1)
- DDB1 (damage specific DNA binding protein 1)
- CHD4 (chromodomain helicase DNA binding protein 4)
- KPNA2 (karyopherin subunit alpha 2)
- GMPS (guanosine monophosphate synthase)
- BCCIP (BRCA2 and CDKN1A interacting protein)
- SET (SET nuclear proto-oncogene)
- CCND2 (cyclin D2)
- BTF3 (basic transcription factor 3)
- IPO7 (importin 7)
- ELAC2 (elaC ribonuclease Z 2)
- MAGED2 (MAGE family member D2)
- CRYM (crystallin mu)
- NUP210 (nucleoporin 210)
- RPS10 (ribosomal protein S10)
- SRGAP1 (SLIT-ROBO Rho GTPase activating protein 1)
- UTRN (utrophin)
- ACOT7 (acyl-CoA thioesterase 7)
- ATIC (5-aminoimidazole-4-carboxamide ribonucleotide formyltransferase/IMP cyclohydrolase)
- XPOT (exportin for tRNA)
- UMPS (uridine monophosphate synthetase)
- FOCAD (focadhesin)
- FABP3 (fatty acid binding protein 3)
- PSAP (prosaposin)
- CACYBP (calcyclin binding protein)
- CAPZA2 (capping actin protein of muscle Z-line subunit alpha 2)
- CUL3 (cullin 3)
- REXO2 (RNA exonuclease 2)
- SRM (spermidine synthase)
- OAS2 (2'-5'-oligoadenylate synthetase 2)
- FASN (fatty acid synthase)
- STXBP2 (syntaxin binding protein 2)
- PUF60 (poly(U) binding splicing factor 60)
- GALE (UDP-galactose-4-epimerase)
- RPL31 (ribosomal protein L31)
- TXNL1 (thioredoxin like 1)
- TRAPPC3 (trafficking protein particle complex subunit 3)
- NARS1 (asparaginyl-tRNA synthetase 1)
- DPYSL3 (dihydropyrimidinase like 3)
- MVD (mevalonate diphosphate decarboxylase)
- CTH (cystathionine gamma-lyase)

Gene list: PMC6637639 F2
Study: PMC6637639
